# positive regulation of triglyceride transport

Organism: Mus musculus
Source: Gene Ontology annotations
Aspect: biological process
Evidence codes: IDA direct assay; IEA electronic annotation; IMP mutant phenotype; ISO sequence orthology

Any process that activates or increases the frequency, rate or extent of triglyceride transport.

Genes annotated directly (4):
- Dennd5b (DENN domain containing 5B): involved in, IDA PMID:30837651
- Lpcat3 (lysophosphatidylcholine acyltransferase 3): involved in, IMP PMID:25806685; IMP PMID:25898003
- Lpl (lipoprotein lipase): involved in, IEA; ISO
- Prap1 (proline-rich acidic protein 1): involved in, IMP PMID:33168624

Identifier: GO:1905885
Synonyms: positive regulation of triacylglycerol transport; up regulation of triacylglycerol transport; up regulation of triglyceride transport; up-regulation of triacylglycerol transport; up-regulation of triglyceride transport; upregulation of triacylglycerol transport
Parent terms: is a positive regulation of acylglycerol transport; is a regulation of triglyceride transport
Regulates: positively regulates triglyceride transport
